Relations of Homo sapiens INSIG1 in curated interaction databases, through Pathway Commons

INSIG1 interacts with ACAP2 (BioGRID) [PMID 32322062]; ACTG1 (BioGRID) [PMID 32322062]; ACTN1 (BioGRID) [PMID 32322062]; ACTN4 (BioGRID) [PMID 32322062]; AMFR (IntAct/BioGRID) [PMID 16168377, 17043353, 19815544, 21343306, 22143767, 30733434]; ANXA2 (BioGRID) [PMID 32322062]; APP (BioGRID) [PMID 32322062]; APRT (BioGRID) [PMID 32322062]; AQP6 (IntAct/BioGRID) [PMID 32296183]; ARID4B (BioGRID) [PMID 32322062]; ATP1A1 (BioGRID) [PMID 32322062]; ATP6AP1 (BioGRID) [PMID 32322062]; ATXN2L (BioGRID) [PMID 32322062]; BDKRB1 (IntAct/BioGRID) [PMID 28298427]; CADPS2 (BioGRID) [PMID 32322062]; CAND1 (BioGRID) [PMID 32322062]; CANX (BioGRID) [PMID 32322062]; CCN1 (BioGRID) [PMID 32322062]; CCN2 (BioGRID) [PMID 32322062]; CCT2 (BioGRID) [PMID 32322062]; CDH13 (IntAct/BioGRID) [PMID 28514442, 33961781]; CKAP2 (BioGRID) [PMID 32322062]; CKMT2 (BioGRID) [PMID 32322062]; CLSTN1 (BioGRID) [PMID 32322062]; COPA (BioGRID) [PMID 32322062].
INSIG1 interacts with COPG1 (BioGRID) [PMID 32322062]; COPS3 (BioGRID) [PMID 32322062]; CSNK1E (BioGRID) [PMID 32322062]; CTNNA1 (BioGRID) [PMID 32322062]; EEF1A1 (BioGRID) [PMID 32322062]; EEF2 (BioGRID) [PMID 32322062]; ELAVL1 (BioGRID) [PMID 19322201]; ERLIN1 (BioGRID) [PMID 24217618]; ERLIN2 (IntAct/BioGRID) [PMID 21343306, 22690709, 24217618, 32322062]; FAF2 (BioGRID) [PMID 18835813, 19815544, 23720822]; FASN (BioGRID) [PMID 32322062]; FLNA (BioGRID) [PMID 32322062]; FLNB (BioGRID) [PMID 32322062]; FLRT1 (BioGRID) [PMID 32322062]; FN1 (BioGRID) [PMID 32322062]; FOCAD (BioGRID) [PMID 33961781]; FSTL1 (BioGRID) [PMID 32322062]; H2AZ2 (BioGRID) [PMID 32322062]; HMGCR (BioGRID/HPRD) [PMID 12535518, 16168377, 19458199, 20458442, 21343306, 23223569 and 1 more]; HNRNPA1 (BioGRID) [PMID 32322062]; HNRNPA2B1 (BioGRID) [PMID 32322062]; HNRNPAB (BioGRID) [PMID 32322062]; HNRNPH1 (BioGRID) [PMID 32322062]; HNRNPK (BioGRID) [PMID 32322062]; HSP90AB1 (BioGRID) [PMID 32322062].
INSIG1 interacts with HSPA1A (BioGRID) [PMID 32322062]; HSPA1B (BioGRID) [PMID 32322062]; HSPA4 (BioGRID) [PMID 32322062]; HSPA7 (BioGRID) [PMID 32322062]; HSPA8 (BioGRID) [PMID 32322062]; HSPA9 (BioGRID) [PMID 32322062]; HSPD1 (BioGRID) [PMID 32322062]; HSPG2 (BioGRID) [PMID 32322062]; HTR2B (IntAct/BioGRID) [PMID 28298427]; INHBA (BioGRID) [PMID 32322062]; INSIG2 (BioGRID) [PMID 19617589]; KCMF1 (BioGRID) [PMID 30581143]; KRT1 (BioGRID) [PMID 32322062]; KRT14 (BioGRID) [PMID 32322062]; KRT5 (BioGRID) [PMID 32322062]; KRT76 (BioGRID) [PMID 32322062]; KRT8 (BioGRID) [PMID 32322062]; LAMB1 (BioGRID) [PMID 32322062]; LAMC1 (BioGRID) [PMID 32322062]; LSM14A (BioGRID) [PMID 32322062]; MAP1A (BioGRID) [PMID 33961781]; MTCH2 (BioGRID) [PMID 32322062]; MTMR4 (BioGRID) [PMID 33961781]; MYH9 (BioGRID) [PMID 32322062]; MYL6 (BioGRID) [PMID 32322062].
INSIG1 interacts with NSF (BioGRID) [PMID 32322062]; P4HB (BioGRID) [PMID 32322062]; PACSIN2 (BioGRID) [PMID 33961781]; PCK1 (BioGRID) [PMID 32322062]; PDIA3 (BioGRID) [PMID 32322062]; PGRMC1 (BIND/BioGRID) [PMID 15782218, 21081644]; PHF14 (BioGRID) [PMID 32322062]; PLOD2 (BioGRID) [PMID 32322062]; POR (BioGRID) [PMID 21081644]; PPIA (BioGRID) [PMID 32322062]; PRDX1 (BioGRID) [PMID 32322062]; PRKAA1 (BioGRID) [PMID 30733434]; PRMT5 (BioGRID) [PMID 32322062]; PRPS1L1 (BioGRID) [PMID 32322062]; PSMA7 (BioGRID) [PMID 19815544]; PSMC3 (BioGRID) [PMID 19815544]; PXDN (BioGRID) [PMID 32322062]; RACK1 (BioGRID) [PMID 32322062]; RANBP1 (BioGRID) [PMID 32322062]; RNF139 (BioGRID) [PMID 20068067, 22143767, 30563842]; RNF145 (BioGRID) [PMID 29374057]; RPL12 (BioGRID) [PMID 32322062]; RPS12 (BioGRID) [PMID 32322062]; RUVBL2 (BioGRID) [PMID 32322062]; SCAP (BIND/BioGRID/HPRD) [PMID 12242332, 12842885, 17043353, 18835813, 23564452, 26555173 and 5 more].
INSIG1 interacts with SEC61B (BioGRID) [PMID 32322062]; SLC1A5 (BioGRID) [PMID 32322062]; SOAT2 (BioGRID) [PMID 28604676]; SREBF1 (BioGRID) [PMID 12242332]; SREBF2 (BioGRID/HPRD) [PMID 12202038, 12242332, 12842885]; STIP1 (BioGRID) [PMID 32322062]; TFRC (BioGRID) [PMID 32322062]; THBS1 (BioGRID) [PMID 32322062]; TIMP2 (BioGRID) [PMID 32322062]; TMEM237 (IntAct/BioGRID) [PMID 32296183]; TPM2 (BioGRID) [PMID 32322062]; TPM3 (BioGRID) [PMID 32322062]; TRIM21 (BioGRID) [PMID 32322062]; TUBA4A (BioGRID) [PMID 32322062]; TUBB4B (BioGRID) [PMID 32322062]; VAPA (IntAct/DIP/BioGRID) [PMID 16606821]; VAPB (IntAct/DIP/BioGRID) [PMID 16606821]; VCP (BioGRID) [PMID 16168377, 18835813, 19815544]; VDAC2 (BioGRID) [PMID 32322062]; VTN (BioGRID) [PMID 32322062]; WDHD1 (BioGRID) [PMID 32322062]; YBX1 (BioGRID) [PMID 32322062]; YWHAE (BioGRID) [PMID 32322062]; ZC3HAV1 (BioGRID) [PMID 32322062]; ZNF772 (BioGRID) [PMID 32322062].
INSIG1 is in a complex with AMFR (CORUM) [PMID 25526307]; PAQR3 (CORUM) [PMID 26311497]; SCAP (CORUM) [PMID 26311497]; STING1 (CORUM) [PMID 25526307].